Organism: Homo sapiens
Source: Orphanet rare diseases and associated genes

Associated genes (3):
- KCNJ18 (potassium inwardly rectifying channel subfamily J member 18): major susceptibility factor, PMID:20074522
- CACNA1S (calcium voltage-gated channel subunit alpha1 S): candidate gene tested, (not yet assessed) PMID:15001631
- GABRA3 (gamma-aminobutyric acid type A receptor subunit alpha3): major susceptibility factor, PMID:17970773

Disease: Thyrotoxic periodic paralysis
A form of acquired hypokalemic periodic paralysis characterized by a triad of acute flaccid paralysis, hypokalemia, and thyrotoxicosis. These episodes vary in duration, lasting from 2 to 72 hours, and in severity, ranging from paresis to complete paralysis. Attacks are triggered by carbohydrate-rich meals or by strenuous physical activity, followed by a period of rest.
Identifier: ORPHA:79102
Parent terms: is a Periodic paralysis
